# Leydig cell

Organism: Danio rerio
Source: Alliance of Genome Resources curated wild-type expression
Aspect: zebrafish anatomy

A Leydig cell is a testosterone-secreting cell in the interstitial area, between the seminiferous tubules, in the testis.

Genes expressed here (14):
- ar (androgen receptor): (Adult, RT-PCR) PMID:31669651
- avp (arginine vasopressin): (Adult, RNA in situ) PMID:41465365
- cyp11a1.2 (cytochrome P450 family 11 subfamily A member 1, tandem duplicate 2): (Adult, RNA in situ) PMID:34932120
- cyp11c1 (cytochrome P450, family 11, subfamily C, polypeptide 1): (Adult, RNA in situ) PMID:34932120; (Adult, RT-PCR) PMID:18930041; 1 more
- cyp17a1 (cytochrome P450 family 17 subfamily A member 1): (Juvenile:Days 45-89, immunohistochemistry) PMID:21963961; (Adult, RNA in situ) PMID:34932120
- fshr (follicle stimulating hormone receptor): (Adult, RT-PCR) PMID:31669651; (Adult, RNA in situ) PMID:20308533
- insl3 (insulin like 3): (Adult, RNA in situ) PMID:20308533; (Adult, RNA in situ) PMID:26077926; 2 more
- lhcgr (luteinizing hormone/choriogonadotropin receptor): (Adult, RT-PCR) PMID:31669651
- nr5a1a (nuclear receptor subfamily 5, group A, member 1a): (Adult, RNA in situ) PMID:31399485
- pgr (progesterone receptor): (Adult, RT-PCR) PMID:19741208
- ptmaa (prothymosin alpha a): (Adult, RNA in situ) PMID:26450176
- rbm46 (RNA binding motif protein 46): (Adult, RT-PCR) PMID:33524105
- rspo1 (R-spondin 1): (Juvenile:Days 45-89, RNA in situ) PMID:20349143; (Adult, RNA in situ) PMID:20349143
- vip (vasoactive intestinal peptide): (Adult, RNA in situ) PMID:38984720; (Adult, immunohistochemistry) PMID:38984720

Identifier: ZFA:0009108
Synonyms: interstitial cell
Parent terms: is a testosterone secreting cell
